RPLV
Escherichia coli K-12, Enrichr library PPI Hub Proteins

Set type: proteins that physically interact with the named protein or belong to its complex
Resource: http://amp.pharm.mssm.edu/X2K

Genes (133):
accA accD aceF acpP aidB aroB birA cbpA cbrC cheA CHLH clpB cspC cspG dam dcm deaD dnaA dnaJ dusC selB fabZ fdhE fimB fldA
ftsE fucU glmM glmS prs glyQ cspB hfq hns holA holC hslR hslV hybC iclR ihfB infC kdsA lepA fis lldD lolA lon lpxA lpxD
macA malP manX mnmE moaC mobA mukB murA nlpA rnr nusA nusG paaX parC plsB pncB pnp ppa ppiC prfB pth purB purE pyrH rcsA
rcsB recJ rhlB ribE tsaC rlmB rlmE rlmN rluB rluC rne rnpA rplD rplJ rplO rplW rpoB rpoC rpoD rppH rsgA secA map skp dtd
srlR srmB ssb tgt spoT thrS tig topA topB trmB trpS ubiG ulaR uvrC uvrD waaA xseA yacL ybcJ ybeZ ybhK ybjX rlhA yeeZ yfiF
patZ ygcP rapZ yibL yiiX yjaA ymfM znuC
